Gene list: MAP3K8 (TPL2)-dependent MAPK1/3 activation
Species: Homo sapiens
Database: Harmonizome dataset Reactome Pathways 2024
Link: https://reactome.org/PathwayBrowser/#/R-HSA-5684264
Set type: pathway
Association: protein-pathway associations from curated pathways
Measurement: association by literature curation

Genes (16):
- TNIP2 (TNFAIP3 interacting protein 2)
- IKBKG (inhibitor of nuclear factor kappa B kinase regulatory subunit gamma)
- MAP2K4 (mitogen-activated protein kinase kinase 4)
- SKP1 (S-phase kinase associated protein 1)
- FBXW11 (F-box and WD repeat domain containing 11)
- UBC (ubiquitin C)
- IKBKB (inhibitor of nuclear factor kappa B kinase subunit beta)
- UBB (ubiquitin B)
- RPS27A (ribosomal protein S27a)
- UBA52 (ubiquitin A-52 residue ribosomal protein fusion product 1)
- NFKB1 (nuclear factor kappa B subunit 1)
- MAP2K1 (mitogen-activated protein kinase kinase 1)
- BTRC (beta-transducin repeat containing E3 ubiquitin protein ligase)
- CHUK (component of inhibitor of nuclear factor kappa B kinase complex)
- CUL1 (cullin 1)
- MAP3K8 (mitogen-activated protein kinase kinase kinase 8)
